FCERI mediated Ca+2 mobilization
Rattus norvegicus, Reactome, Enrichment Map gene sets

Identifier: 10186219
Note: members projected from human orthologs

Genes (117):
- Tec (tec protein tyrosine kinase)
- ENSRNOG00000063148
- ENSRNOG00000064582
- AABR07034730.2
- ENSRNOG00000063707
- ENSRNOG00000068381
- Btk (Bruton tyrosine kinase)
- ENSRNOG00000065564
- ENSRNOG00000066922
- ENSRNOG00000070816
- Vav1 (vav guanine nucleotide exchange factor 1)
- ENSRNOG00000070933
- ENSRNOG00000070812
- ENSRNOG00000069193
- ENSRNOG00000068055
- AABR07065782.1
- ENSRNOG00000066010
- Vav3 (vav guanine nucleotide exchange factor 3)
- ENSRNOG00000062853
- Syk (spleen associated tyrosine kinase)
- ENSRNOG00000070986
- ENSRNOG00000071091
- Txk (TXK tyrosine kinase)
- ENSRNOG00000066406
- ENSRNOG00000070247
- ENSRNOG00000063791
- ENSRNOG00000062915
- Igll1 (immunoglobulin lambda-like polypeptide 1)
- ENSRNOG00000066072
- ENSRNOG00000067603
- ENSRNOG00000069766
- Igkv8-30l1 (immunoglobulin kappa chain variable 8-30 like 1)
- Sos1 (SOS Ras/Rac guanine nucleotide exchange factor 1)
- ENSRNOG00000067883
- Ppp3cb (protein phosphatase 3 catalytic subunit beta)
- ENSRNOG00000070091
- ENSRNOG00000062682
- ENSRNOG00000065237
- Plcg2 (phospholipase C, gamma 2)
- ENSRNOG00000070244
- ENSRNOG00000067516
- ENSRNOG00000070810
- ENSRNOG00000069427
- ENSRNOG00000064061
- ENSRNOG00000065670
- ENSRNOG00000067273
- ENSRNOG00000066812
- ENSRNOG00000066971
- ENSRNOG00000066431
- AABR07061001.1
- ENSRNOG00000066814
- ENSRNOG00000066380
- ENSRNOG00000063550
- ENSRNOG00000064085
- AABR07065812.2
- ENSRNOG00000064481
- Plcg1 (phospholipase C, gamma 1)
- ENSRNOG00000066904
- Nfatc2 (nuclear factor of activated T-cells 2)
- ENSRNOG00000063329
- ENSRNOG00000067679
- ENSRNOG00000067233
- Igkvl10 (immunoglobulin kappa variable like 10)
- Itk (IL2-inducible T-cell kinase)
- ENSRNOG00000070832
- AABR07065813.1
- ENSRNOG00000068059
- Lat (linker for activation of T cells)
- ENSRNOG00000062762
- Igkvl12 (immunoglobulin kappa variable like 12)
- Igkv2-112l1 (immunoglobulin kappa variable 2-112 like 1)
- ENSRNOG00000063341
- AABR07060971.1
- Vav2 (vav guanine nucleotide exchange factor 2)
- Lyn (LYN proto-oncogene, Src family tyrosine kinase)
- ENSRNOG00000064041
- Calm3 (calmodulin 3)
- ENSRNOG00000069901
- ENSRNOG00000062324
- ENSRNOG00000068499
- Ppp3ca (protein phosphatase 3 catalytic subunit alpha)
- Igkvl13 (immunoglobulin kappa variable like 13)
- ENSRNOG00000066926
- Igkvl-ps6 (immunoglobulin kappa variable like, pseudogene 6)
- Ighl4 (immunoglobulin heavy chain like 4)
- ENSRNOG00000071049
- ENSRNOG00000063422
- ENSRNOG00000069828
- Grb2 (growth factor receptor bound protein 2)
- Iglc1 (immunoglobulin lambda constant 1)
- AABR07065808.1
- ENSRNOG00000063572
- ENSRNOG00000065181
- ENSRNOG00000067025
- ENSRNOG00000068847
- ENSRNOG00000066785
- ENSRNOG00000064245
- ENSRNOG00000065675
- ENSRNOG00000063340
- Nfatc3 (nuclear factor of activated T-cells 3)
- ENSRNOG00000065690
- ENSRNOG00000065406
- ENSRNOG00000062976
- Lcp2 (lymphocyte cytosolic protein 2)
- Grap2 (GRB2-related adaptor protein 2)
- ENSRNOG00000067010
- ENSRNOG00000067643
- ENSRNOG00000069940
- ENSRNOG00000065160
- ENSRNOG00000070192
- Ppp3r1 (protein phosphatase 3, regulatory subunit B, alpha)
- ENSRNOG00000069491
- Shc1 (SHC adaptor protein 1)
- ENSRNOG00000065629
- Nfatc1 (nuclear factor of activated T-cells 1)
- ENSRNOG00000066203
- ENSRNOG00000065855
